AURKC human kinase ARCHS4 coexpression
Homo sapiens, Enrichr library ARCHS4 Kinases Coexp

Set type: genes whose expression correlates most with the named gene across public RNA-seq samples
Resource: http://amp.pharm.mssm.edu/archs4

Genes (299):
ABCC6P1 AC005682.6 AC008810.1 AC073333.1 AC078899.3 AC080125.1 ACCSL ACTL8 ADAD1 AL135745.1 AL136097.1 ALG1L15P AMD1 ANKRD37 ARB2BP ARGFX ARL4D ATP1B3P1 AURKA B3GNT7 BCL2L10 BECN2 BIK BMP15 BOD1
BORCS5 BRDT BTG4 BTN1A1 C11orf40 C19orf67 C1DP2 CAMKV CCDC15 CCDC178 CCDC73 CCNB1 CCNB3 CCNE1 CCNYL1 CDK7 CDR2 CFAP58 CPEB1 CTB-25J19.1 CXorf49 CXorf49B DCAF4L2 DDX4 DDX43
DLGAP5 DMRTB1 DMRTC2 DNAJC15 DNMT1 DPPA2 DPPA3P2 DPPA5 DPRX DUXA DUXB EBLN1 EIF4E1B ELOVL6 ESRP1 EZHIP FAM13A FAM151A FAM162B FAM220A FKBP6 FOXR1 GATA6 GDF9 GEMIN5
GGACT GINS3 GIP GPATCH3 GPHA2 GTF2A1L H1-1 H1-8 HDGFL1 HHLA2 HIC2 HNRNPA1P8 HNRNPCL1 HNRNPCL2 HNRNPCL3 HNRNPCL4 HSF2BP HYLS1 IL17B JARID2 KHDC1L KHDC1P1 KHDC3L KIF2C KLF17
KPNA7 LEUTX LYPD4 MAEL MAGEA12 MAGEA2 MAJIN MBD3L2 MBD3L3 MEIKIN MFAP1 MFSD2A MICAL2 MKRN4P MKRN6P MOS MT1X NAA11 NAALADL2 NANOGNB NCAPD2P1 NLRP13 NLRP4 NLRP5 NLRP9
NOC2LP2 NPM2 NRBF2 NUFIP1 OGA OOEP OOSP1 OOSP2 OR2B2 OR7E22P OR8G5 OTX2 OVOL2 PABPN1L PADI6 PCP4L1 PDCL3 PDE8B PGPEP1L PKD1L3 PNLDC1 PNN POLR1G PRAMEF1 PRAMEF11
PRAMEF12 PRAMEF14 PRAMEF15 PRAMEF17 PRAMEF18 PRAMEF19 PRAMEF20 PRAMEF22 PRAMEF25 PRAMEF26 PRAMEF27 PRAMEF4 PRAMEF5 PRAMEF6 PRAMEF8 PRAMEF9 PROSER1 PRPF38A PRSS58 PTGR3 PTTG1 RBBP5 RBM46 RBMY1A1 REC114
RFPL4A RFPL4AL1 RFPL4B RHEBL1 RHOXF2 RHOXF2B RNF17 RNF34 RP1-253B10.1 RP11-1137G4.4 RP11-1217F2.22 RP11-20I20.1 RP11-236P24.1 RP11-257K9.8 RP11-265D19.6 RP11-341D18.2 RP11-347H15.5 RP11-402P6.12 RP11-402P6.15 RP11-432M8.17 RP11-536P16.5 RP11-554D14.4 RP11-561N12.2 RP11-744K17.8 RP11-88I21.1
RP3-454G6.2 RP4-718P11.1 RP5-928E24.4 RPS20P33 RPSAP18 SALL2 SCRN1 SERTAD1 SERTAD3 SIAH1 SIN3A SLBP SLC22A14 SLC25A31 SLC38A8 SLC6A5 SMIM17 SNAI1P1 SNAPC2 SOHLH2 SOX15 SPATA2 SPDYC SPMIP9 SSX2
SSX2B SSX4 SSX4B SSX6P STRBP SUPT20HL2 SYCP2 TAF4B TAFA3 TAS1R1 TBPL1 TCL1A TECTA TENT4A TEX19 TIMM8A TMEM252 TMEM92 TOPAZ1 TOPORS TPRX1 TPRX2 TPRXL TPTE TRIM51BP
TRIM53AP TRIM60 TRIM61 TRIM75 TRIM77 TRPC7 TSPYL6 TUBA3D TUBB7P TUBB8 TUBB8B TUBB8P10 TUBB8P6 TUBB8P7 TUBB8P8 TUBB8P9 TUBBP5 UBE2C UNKL UTP14A VN1R85P VN2R19P WDR87 WEE2 YRDC
YWHAQP6 YY1 ZAR1 ZAR1L ZIM3 ZNF215 ZNF280A ZNF296 ZNF394 ZNF479 ZNF534 ZNF560 ZNF581 ZNF597 ZNF679 ZNF723 ZNF728 ZNF735 ZNF840P ZP1 ZP2 ZP4 ZSCAN4 ZSCAN5B
